Factive
Homo sapiens, DSigDB

Evidence: text mining of abstracts

Genes named with it (1):
- SLC9A6 (solute carrier family 9 member A6): PMID 22639240, 20833454, 22841282, 21481984, 23402878, 21232952
